# CHEMBL471042

Organism: Homo sapiens
Source: DSigDB
Evidence: Therapeutic Target Database

Inhibitor (4):
- HDAC1 (histone deacetylase 1)
- HDAC4 (histone deacetylase 4)
- HDAC6 (histone deacetylase 6)
- HDAC2 (histone deacetylase 2)
